# Atrial septal defect (part 1 of 2)

Organism: Homo sapiens
Source: Human Phenotype Ontology gene annotations

Atrial septal defect (ASD) is a congenital abnormality of the interatrial septum that enables blood flow between the left and right atria via the interatrial septum.

Genes with this phenotype in their diseases (488):
- ZMPSTE24: Restrictive dermopathy (ORPHA:1662, occasional); restrictive dermopathy 1 (OMIM:275210)
- RPL8: Diamond-Blackfan anemia (ORPHA:124, occasional)
- CDC45: Meier-Gorlin syndrome 7 (OMIM:617063, 2/15)
- SH3PXD2B: Frank-Ter Haar syndrome (OMIM:249420, 1/12)
- TUBG1: 15q11.2 microdeletion syndrome (ORPHA:261183, very rare)
- ZFX: intellectual developmental disorder, X-linked, syndromic 37 (OMIM:301118, 1/14)
- FGFRL1: Wolf-Hirschhorn syndrome (OMIM:194190, 27%)
- SALL4: Duane-radial ray syndrome (OMIM:607323)
- TMEM270: Williams syndrome (ORPHA:904, occasional)
- ERI1: spondyloepimetaphyseal dysplasia, Guo-Campeau type (OMIM:620663, 1/1); Hoxha-Aliu syndrome (OMIM:620662, 1/1)
- IFT27: Bardet-Biedl syndrome 19 (OMIM:615996, 1/19)
- SMARCD1 (SWI/SNF related BAF chromatin remodeling complex subunit D1): Coffin-Siris syndrome (ORPHA:1465, occasional)
- BCOR: microphthalmia, syndromic 2 (OMIM:300166, 7/11)
- MID1: Opitz GBBB syndrome (ORPHA:2745, occasional)
- HEATR3: Diamond-Blackfan anemia (ORPHA:124, occasional)
- MED16: Guillouet-Gordon syndrome (OMIM:621220, 1/20)
- ARID1A: Coffin-Siris syndrome (ORPHA:1465, occasional)
- ADA2: Diamond-Blackfan anemia (ORPHA:124, occasional)
- FGFR3 (fibroblast growth factor receptor 3): Thanatophoric dysplasia type 1 (ORPHA:1860, occasional); Thanatophoric dysplasia type 2 (ORPHA:93274, occasional)
- RPL27: Diamond-Blackfan anemia (ORPHA:124, occasional); Diamond-Blackfan anemia 16 (OMIM:617408, 1/1)
- SMAD2: congenital heart defects, multiple types, 8, with or without heterotaxy (OMIM:619657, 5/5)
- CCNQ: syndactyly-telecanthus-anogenital and renal malformations syndrome (OMIM:300707, 1/6)
- FANCA (FA complementation group A): Fanconi anemia (ORPHA:84, occasional)
- UGGT1: Congenital disorder of glycosylation, type IICC (OMIM:621381, 1/1)
- B3GAT3: Larsen-like syndrome, B3GAT3 type (OMIM:245600)
- KCNH1: Temple-Baraitser syndrome (OMIM:611816, 1/2)
- VPS37D: Williams syndrome (ORPHA:904, occasional)
- MAGEL2: Schaaf-Yang syndrome (ORPHA:398069, occasional)
- MKKS: McKusick-Kaufman syndrome (ORPHA:2473, occasional)
- ALG9: ALG9-CDG (ORPHA:79328, occasional); ALG9-congenital disorder of glycosylation (OMIM:608776, 1/4)
- RPL35A: Diamond-Blackfan anemia (ORPHA:124, occasional)
- ATP6V1A: autosomal recessive cutis laxa type 2D (OMIM:617403, 1/3)
- HRAS: Costello syndrome (OMIM:218040)
- TMCO1: craniofacial dysmorphism, skeletal anomalies, and impaired intellectual development 1 (OMIM:213980)
- GATA1: Diamond-Blackfan anemia (ORPHA:124, occasional)
- RRAS2: Noonan syndrome (ORPHA:648, occasional)
- HNRNPH2: intellectual developmental disorder, X-linked, syndromic, Bain type (OMIM:300986, 1/6)
- PPP2CA: Houge-Janssens syndrome 3 (OMIM:618354, 1/16)
- MAPKAPK5: neurocardiofaciodigital syndrome (OMIM:619869, 1/3)
- RBM10: TARP syndrome (OMIM:311900, 1/3); TARP syndrome (ORPHA:2886, very frequent)
- GPC6: autosomal recessive omodysplasia (OMIM:258315)
- GJA8: chromosome 1q21.1 deletion syndrome (OMIM:612474, 1/21)
- RPL11: Diamond-Blackfan anemia (ORPHA:124, occasional)
- MBTPS2: IFAP syndrome 1, with or without BRESHECK syndrome (OMIM:308205, 1/13)
- PACS1: Schuurs-Hoeijmakers syndrome (ORPHA:329224, occasional)
- RPS27 (ribosomal protein S27): Diamond-Blackfan anemia (ORPHA:124, occasional)
- AFG2A: Microcephaly-intellectual disability-sensorineural hearing loss-epilepsy-abnormal muscle tone syndrome (ORPHA:457351, very rare)
- VKORC1: Hereditary combined deficiency of vitamin K-dependent clotting factors (ORPHA:98434, very rare)
- GGCX (gamma-glutamyl carboxylase): Hereditary combined deficiency of vitamin K-dependent clotting factors (ORPHA:98434, very rare)
- NDE1: Lissencephaly syndrome, Norman-Roberts type (ORPHA:89844, occasional)
- CUL3: neurodevelopmental disorder with or without autism or seizures (OMIM:619239, 1/3)
- MED25: congenital cataract-microcephaly-nevus flammeus simplex-severe intellectual disability syndrome (OMIM:616449, 2/6); Basel-Vanagaite-Smirin-Yosef syndrome (ORPHA:464738, occasional)
- JKAMP: neurodevelopmental disorder with seizures and impaired intellectual and language development (OMIM:621533, 1/1)
- SKIC3: Trichohepatoenteric syndrome (ORPHA:84064, very rare)
- FKBP6: Williams syndrome (ORPHA:904, occasional)
- ACTC1: hypertrophic cardiomyopathy 11 (OMIM:612098, 1/9)
- NRAS (NRAS proto-oncogene, GTPase): Noonan syndrome (ORPHA:648, occasional); Noonan syndrome 6 (OMIM:613224, 1/1)
- ROR2: Autosomal recessive Robinow syndrome (ORPHA:1507, occasional)
- NEK1: short-rib thoracic dysplasia 6 with or without polydactyly (OMIM:263520, occasional)
- NIPBL: Cornelia de Lange syndrome 1 (OMIM:122470, 2/24); Cornelia de Lange syndrome (ORPHA:199, occasional)
- NKX2-5: Hypoplastic left heart syndrome (ORPHA:2248, occasional); atrial septal defect 7 (OMIM:108900, 27/33); Ventricular Septal Defect 3 (OMIM:614432, 1/3)
- KIAA0586: short-rib thoracic dysplasia 14 with polydactyly (OMIM:616546)
- FLNB (filamin B): Larsen syndrome (OMIM:150250)
- SZT2: developmental and epileptic encephalopathy, 18 (OMIM:615476, 1/3)
- NAA10: Ogden syndrome (OMIM:300855)
- NIPA1: 15q11.2 microdeletion syndrome (ORPHA:261183, very rare)
- GPC3: Simpson-Golabi-Behmel syndrome (ORPHA:373, frequent); Simpson-Golabi-Behmel syndrome type 1 (OMIM:312870, 1/1)
- LEF1: Ectodermal dysplasia 17 with or without limb malformations (OMIM:621224, 1/12)
- ANK1: 8p11.2 deletion syndrome (ORPHA:251066, occasional)
- EXT2: Seizures-scoliosis-macrocephaly syndrome (ORPHA:466926, occasional)
- FTCD: Formiminoglutamic aciduria (ORPHA:51208, very rare)
- THSD1: lymphatic malformation 13 (OMIM:620244, 3/5)
- DONSON: Meier-Gorlin syndrome 10 (OMIM:621528, 1/1)
- DPF2: Coffin-Siris syndrome (ORPHA:1465, occasional)
- PPP1CB: Noonan syndrome-like disorder with loose anagen hair 2 (OMIM:617506, 1/7)
- ZMYM2 (zinc finger MYM-type containing 2): neurodevelopmental-craniofacial syndrome with variable renal and cardiac abnormalities (OMIM:619522, 4/19)
- RBM8A: thrombocytopenia-absent radius syndrome (OMIM:274000, 1/34)
- PTPN11: Noonan syndrome (ORPHA:648, occasional); Noonan syndrome 1 (OMIM:163950, 70/181)
- SLC19A2: Thiamine-responsive megaloblastic anemia syndrome (ORPHA:49827, occasional); thiamine-responsive megaloblastic anemia syndrome (OMIM:249270)
- FAM177A1: neurodevelopmental disorder with white matter abnormalities and gait disturbance (OMIM:621152, 2/3)
- GPC4: Simpson-Golabi-Behmel syndrome (ORPHA:373, frequent)
- ITPR3: immunodeficiency 133 (OMIM:621254, 1/2)
- TMEM94: intellectual developmental disorder with cardiac defects and dysmorphic facies (OMIM:618316, 6/10)
- EIF4H: Williams syndrome (ORPHA:904, occasional)
- OTUD6B: intellectual developmental disorder with dysmorphic facies, seizures, and distal limb anomalies (OMIM:617452, 3/6); Early-onset seizures-distal limb anomalies-facial dysmorphism-global developmental delay syndrome (ORPHA:505237, occasional)
- VPS33B: arthrogryposis, renal dysfunction, and cholestasis 1 (OMIM:208085, 12/72)
- TXNL4A: choanal atresia-hearing loss-cardiac defects-craniofacial dysmorphism syndrome (OMIM:608572)
- CHST14: Ehlers-Danlos syndrome, musculocontractural type 1 (OMIM:601776, 1/5)
- KRAS: oculoectodermal syndrome (OMIM:600268, 1/2); Noonan syndrome (ORPHA:648, occasional); cardiofaciocutaneous syndrome 1 (OMIM:115150, 3/17); 2 more
- LAMA5: bent bone dysplasia syndrome 2 (OMIM:620076, 1/3)
- MED23: intellectual developmental disorder, autosomal recessive 18, with or without epilepsy (OMIM:614249, 1/2)
- TBX22: Abruzzo-Erickson syndrome (ORPHA:921, occasional)
- SIK3: spondyloepimetaphyseal dysplasia, Krakow type (OMIM:618162, 1/2)
- UPF3B: Lujan-Fryns syndrome (ORPHA:776, frequent)
- LONP1: CODAS syndrome (OMIM:600373, 2/4)
- RAD51: Fanconi anemia (ORPHA:84, occasional)
- HAAO: vertebral, cardiac, renal, and limb defects syndrome 1 (OMIM:617660, 1/2)
- PIGG: Wolf-Hirschhorn syndrome (ORPHA:280, frequent)
- WBP4: NEURODEVELOPMENTAL DISORDER WITH HYPOTONIA, FEEDING DIFFICULTIES, FACIAL DYSMORPHISM, AND BRAIN ABNORMALITIES (OMIM:620852, 1/8)
- MRAS: Noonan syndrome 11 (OMIM:618499, 1/2); Noonan syndrome (ORPHA:648, occasional)
- SH2B1: Proximal 16p11.2 microdeletion syndrome (ORPHA:261197, occasional)
- KDM6A: Kabuki syndrome 2 (OMIM:300867, occasional); Kabuki syndrome 1 (OMIM:147920, 6/15); Kabuki syndrome (ORPHA:2322, occasional)
- TBX20: atrial septal defect 4 (OMIM:611363)
- TGFB3: Rienhoff syndrome (OMIM:615582, 1/43)
- TBL2: Williams syndrome (ORPHA:904, occasional)
- PQBP1: Hamel cerebro-palato-cardiac syndrome (ORPHA:93946, very frequent); X-linked intellectual disability, Golabi-Ito-Hall type (ORPHA:93947, frequent); Renpenning syndrome (OMIM:309500)
- KMT2A: Wiedemann-Steiner syndrome (OMIM:605130, 1/6)
- UQCRC2: mitochondrial complex III deficiency nuclear type 5 (OMIM:615160, 1/3)
- TBX1: 22q11.2 deletion syndrome (ORPHA:567, very frequent)
- BMPR1A: Juvenile polyposis of infancy (ORPHA:79076, occasional)
- DACT1 (dishevelled binding antagonist of beta catenin 1): Townes-Brocks syndrome (ORPHA:857, occasional)
- MED12: FG syndrome type 1 (ORPHA:93932, frequent); cholestasis-pigmentary retinopathy-cleft palate syndrome (OMIM:301068, 1/4); Lujan-Fryns syndrome (ORPHA:776, frequent); 2 more
- DHCR7: Smith-Lemli-Opitz syndrome (ORPHA:818, frequent); Smith-Lemli-Opitz syndrome (OMIM:270400, 1/1)
- RAD51C: Fanconi anemia (ORPHA:84, occasional)
- NXN: Autosomal recessive Robinow syndrome (ORPHA:1507, occasional)
- SLC13A1: hyposulfatemia with skeletal dysplasia (OMIM:621654, 1/1)
- DEF6 (DEF6 guanine nucleotide exchange factor): immunodeficiency 87 and autoimmunity (OMIM:619573, 1/3)
- ZIC3: heterotaxy, visceral, 1, X-linked (OMIM:306955)
- NCF1: Williams syndrome (ORPHA:904, occasional)
- SOS1: Noonan syndrome 4 (OMIM:610733, 6/38); Noonan syndrome (ORPHA:648, occasional)
- CBL: Noonan syndrome (ORPHA:648, occasional)
- UMPS: orotic aciduria (OMIM:258900, occasional)
- SNX14: Intellectual disability-coarse face-macrocephaly-cerebellar hypotrophy syndrome (ORPHA:397709, occasional)
- BRIP1: Fanconi anemia (ORPHA:84, occasional)
- MOGS: MOGS-CDG (ORPHA:79330, occasional)
- FANCF: Fanconi anemia complementation group F (OMIM:603467, 1/3); Fanconi anemia (ORPHA:84, occasional)
- CTU2: microcephaly, facial dysmorphism, renal agenesis, and ambiguous genitalia syndrome (OMIM:618142)
- NF1: Neurofibromatosis type 1 due to NF1 mutation or intragenic deletion (ORPHA:363700, very rare); neurofibromatosis type 1 (OMIM:162200, 3/267)
- FOXF1: alveolar capillary dysplasia with misalignment of pulmonary veins (OMIM:265380, 4/37); Congenital alveolar capillary dysplasia (ORPHA:210122, occasional)
- HCCS: linear skin defects with multiple congenital anomalies 1 (OMIM:309801)
- H3-3A: Bryant-Li-Bhoj neurodevelopmental syndrome 1 (OMIM:619720, 7/33)
- ADNP: ADNP-related multiple congenital anomalies - intellectual disability - autism spectrum disorder (OMIM:615873, 2/10)
- CARS1: microcephaly, developmental delay, and brittle hair syndrome (OMIM:618891, 1/4)
- MAX: polydactyly-macrocephaly syndrome (OMIM:620712, 1/1)
- WHCR: Wolf-Hirschhorn syndrome (OMIM:194190, 27%)
- COMT (catechol-O-methyltransferase): 22q11.2 deletion syndrome (ORPHA:567, very frequent)
- DBR1: xerosis and growth failure with immune and pulmonary dysfunction syndrome (OMIM:620510, 3/4)
- KANSL1: Koolen-de Vries syndrome (OMIM:610443, 2/11)
- SMAD4: Myhre syndrome (OMIM:139210, 1/8)
- AXIN1: craniometadiaphyseal osteosclerosis with hip dysplasia (OMIM:620558, 2/7)
- NDUFB11: linear skin defects with multiple congenital anomalies 1 (OMIM:309801)
- C2CD3: orofaciodigital syndrome type 14 (OMIM:615948)
- SLC35A2: SLC35A2-congenital disorder of glycosylation (OMIM:300896, 1/3)
- NKAP: intellectual developmental disorder, X-linked, syndromic, Hackmann-Di Donato type (OMIM:301039, 1/10)
- PEX1: peroxisome biogenesis disorder 1A (Zellweger) (OMIM:214100, 1/1)
- BAZ1B: Williams syndrome (ORPHA:904, occasional)
- AGO2 (argonaute RISC catalytic component 2): Lessel-Kreienkamp syndrome (OMIM:619149, 1/21)
- DNAJC30: Williams syndrome (ORPHA:904, occasional)
- H3-3B: Bryant-Li-Bhoj neurodevelopmental syndrome 2 (OMIM:619721, 1/13)
- TBC1D7: Isolated megalencephaly (ORPHA:2477, frequent)
- SMC1A: developmental and epileptic encephalopathy, 85, with or without midline brain defects (OMIM:301044, 3/10); Cornelia de Lange syndrome (ORPHA:199, occasional)
- HIRA: 22q11.2 deletion syndrome (ORPHA:567, very frequent)
- NONO: intellectual developmental disorder, X-linked, syndromic 34 (OMIM:300967, 2/2); Macrocephaly-intellectual disability-left ventricular non compaction syndrome (ORPHA:466791, occasional)
- ADAT3: Intellectual disability-strabismus syndrome (ORPHA:363528, occasional)
- ASXL1: Bohring-Opitz syndrome (OMIM:605039)
- SLC6A1: Proximal 3p25.3 microdeletion syndrome (ORPHA:435638, occasional)
- SMARCC2: Coffin-Siris syndrome (ORPHA:1465, occasional)
- SOX4: Coffin-Siris syndrome (ORPHA:1465, occasional)
- GTF2I: Williams syndrome (ORPHA:904, occasional)
- AUTS2: Autism spectrum disorder due to AUTS2 deficiency (ORPHA:352490, occasional)
- TMEM260: structural heart defects and renal anomalies syndrome (OMIM:617478, 1/4)
- PEX19: peroxisome biogenesis disorder 12A (Zellweger) (OMIM:614886, 1/1)
- RTL1: Kagami-Ogata syndrome due to paternal uniparental disomy of chromosome 14 (ORPHA:96334, occasional)
- FOXP2: 7q31 microdeletion syndrome (ORPHA:251061, occasional)
- SMAD3: aneurysm-osteoarthritis syndrome (OMIM:613795, 1/33)
- NKX2-1: brain-lung-thyroid syndrome (OMIM:610978); Brain-lung-thyroid syndrome (ORPHA:209905, occasional)
- FKTN (fukutin): muscular dystrophy-dystroglycanopathy (congenital with brain and eye anomalies), type A, 4 (OMIM:253800)
- EVC: Ellis-Van Creveld syndrome (ORPHA:289, frequent); Ellis-van Creveld syndrome (OMIM:225500)
- POGZ: intellectual disability-microcephaly-strabismus-behavioral abnormalities syndrome (OMIM:616364, 5/19)
- ROBO4: aortic valve disease 3 (OMIM:618496, 1/15)
- FBN2: congenital contractural arachnodactyly (OMIM:121050)
- BBS2: Bardet-Biedl syndrome 2 (OMIM:615981, occasional)
- RFC2: Williams syndrome (ORPHA:904, occasional)
- XRCC2: Fanconi anemia (ORPHA:84, occasional)
- SPRED2: Noonan syndrome (ORPHA:648, occasional)
- MYRF: cardiac-urogenital syndrome (OMIM:618280)
- RPL9 (ribosomal protein L9): Diamond-Blackfan anemia (ORPHA:124, occasional)
- ARSL: Brachytelephalangic chondrodysplasia punctata (ORPHA:79345, very rare)
- PAN2 (poly(A) specific ribonuclease subunit PAN2): developmental delay with variable cardiac and renal congenital anomalies and dysmorphic facies (OMIM:621384, 1/5)
- RPS29: Diamond-Blackfan anemia (ORPHA:124, occasional)
- FBXO22: Tayoun-Maawali syndrome (OMIM:621184, 4/12)
- CTBP1: Wolf-Hirschhorn syndrome (ORPHA:280, frequent); Wolf-Hirschhorn syndrome (OMIM:194190, 27%)
- RPS28: Diamond-Blackfan anemia (ORPHA:124, occasional)
- FUT8: congenital disorder of glycosylation with defective fucosylation 1 (OMIM:618005, 1/3)
- NODAL: heterotaxy, visceral, 5, autosomal (OMIM:270100, 9/14)
- STX1A: Williams syndrome (ORPHA:904, occasional)
- FANCG: Fanconi anemia (ORPHA:84, occasional)
- FANCC: Fanconi anemia (ORPHA:84, occasional)
- NEK9: ARTHROGRYPOSIS, PERTHES DISEASE, AND UPWARD GAZE PALSY (OMIM:614262, 1/3)
- PPP2R5D: Houge-Janssens syndrome type 1 (ORPHA:457279, very rare)
- TRIO: intellectual developmental disorder, autosomal dominant 44, with microcephaly (OMIM:617061, 1/14)
- BRD4: Cornelia de Lange syndrome (ORPHA:199, occasional)
- STAMBP: microcephaly-capillary malformation syndrome (OMIM:614261)
- NPHP3: Meckel syndrome 7 (OMIM:267010, 1/7); Renal-Hepatic-Pancreatic Dysplasia 1 (OMIM:208540)
- ELN: Williams syndrome (ORPHA:904, occasional); Williams-Beuren syndrome (OMIM:194050, occasional)
- EBF3: Distal deletion 10q syndrome (ORPHA:96148, occasional)
- SMARCA4 (SWI/SNF related BAF chromatin remodeling complex subunit ATPase 4): intellectual disability, autosomal dominant 16 (OMIM:614609, 1/12); Coffin-Siris syndrome (ORPHA:1465, occasional)
- HACD1: congenital myopathy 11 (OMIM:619967, 1/8)
- TRIP13: Mosaic variegated aneuploidy syndrome (ORPHA:1052, occasional)
- PIK3CA: Capillary-lymphatic-venous malformation with segmental distribution (ORPHA:90308, occasional)
- RPL10: X-linked intellectual disability-cerebellar hypoplasia-spondylo-epiphyseal dysplasia syndrome (ORPHA:459070, occasional); intellectual developmental disorder, X-linked, syndromic 35 (OMIM:300998, 1/3)
- PPFIBP1: neurodevelopmental disorder with seizures, microcephaly, and brain abnormalities (OMIM:620024, 4/19)
- FANCD2: Fanconi anemia (ORPHA:84, occasional)
- PALB2: Fanconi anemia complementation group N (OMIM:610832, 1/7); Fanconi anemia (ORPHA:84, occasional)
- B3GLCT: Peters plus syndrome (OMIM:261540)
- RREB1: 22q11.2 deletion syndrome (ORPHA:567, very frequent)
- MASP1: 3MC syndrome 1 (OMIM:257920)
- CLIP2 (CAP-Gly domain containing linker protein 2): Williams syndrome (ORPHA:904, occasional)
- MAPK1 (mitogen-activated protein kinase 1): Distal 22q11.2 microdeletion syndrome (ORPHA:261330, occasional); Noonan syndrome 13 (OMIM:619087, 2/7)
- TGDS: Pierre-Robin sequence-Manzke dysostosis-clinodactyly of the index finger syndrome (ORPHA:1388, occasional)
- FIG4: Yunis-Varon syndrome (ORPHA:3472, occasional)
- FGF13 (fibroblast growth factor 13): developmental and epileptic encephalopathy, 90 (OMIM:301058, 1/7)
- CHD3: Snijders Blok-Campeau syndrome (OMIM:618205, 1/35)
- JAG1: Alagille syndrome due to a JAG1 point mutation (OMIM:118450)
- SALL1: Townes-Brocks syndrome 1 (OMIM:107480, 1/4); Townes-Brocks syndrome (ORPHA:857, occasional)
- RPL26: Diamond-Blackfan anemia (ORPHA:124, occasional)
- ARID1B: Coffin-Siris syndrome 1 (OMIM:135900, 1/9); Coffin-Siris syndrome (ORPHA:1465, occasional)
- UBE2T: Fanconi anemia (ORPHA:84, occasional)
- LMBRD1: methylmalonic aciduria and homocystinuria type cblF (OMIM:277380, 1/12)
- PSMD12: Stankiewicz-Isidor syndrome (OMIM:617516, 1/4)
- DCPS: Al-Raqad syndrome (OMIM:616459, 3/3)
- PRKACA (protein kinase cAMP-activated catalytic subunit alpha): Ellis-Van Creveld syndrome (ORPHA:289, frequent)
- NSD1: Sotos syndrome (ORPHA:821, occasional); Sotos syndrome (OMIM:117550, 11/18)
- MED11: neurodegeneration with developmental delay, early respiratory failure, myoclonic seizures, and brain abnormalities (OMIM:620327, 2/6)
- DYNC2LI1: Ellis-Van Creveld syndrome (ORPHA:289, frequent)
- SCUBE3: short stature, facial dysmorphism, and skeletal anomalies with or without cardiac anomalies 2 (OMIM:619184, 2/14)
- SLC25A36: hyperinsulinemic hypoglycemia, familial, 8 (OMIM:620211, 1/1)
- PRIM1: primordial dwarfism-immunodeficiency-lipodystrophy syndrome (OMIM:620005, 1/5)
- PIGT: Intellectual disability-seizures-hypophosphatasia-ophthalmic-skeletal anomalies syndrome (ORPHA:369837, occasional)
- CDK13: congenital heart defects, dysmorphic facial features, and intellectual developmental disorder (OMIM:617360, 5/7)
- MYOCD: megabladder, congenital (OMIM:618719, 1/14)
- BMP2: 20p12.3 microdeletion syndrome (ORPHA:261295, occasional)
- FEM1B: neurodevelopmental disorder with behavioral, ear, and skeletal abnormalities (OMIM:621263, 1/5)
- VEZF1: cardiomyopathy, dilated, 100 (OMIM:620247, 2/8)
- BRAF: Noonan syndrome 7 (OMIM:613706, 1/5); Noonan syndrome (ORPHA:648, occasional); cardiofaciocutaneous syndrome 1 (OMIM:115150, 3/17); 2 more
- AMER1: osteopathia striata with cranial sclerosis (OMIM:300373)
- DNAJC19: 3-methylglutaconic aciduria type 5 (OMIM:610198, 1/18)
- FANCI: Fanconi anemia complementation group I (OMIM:609053, 2/3); Fanconi anemia (ORPHA:84, occasional)
- LIMK1: Williams syndrome (ORPHA:904, occasional)
- FOCAD: liver disease, severe congenital (OMIM:619991, 1/14)
- THOC6: THOC6-related developmental delay-microcephaly-facial dysmorphism syndrome (ORPHA:363444, occasional)
- MAP2K1: cardiofaciocutaneous syndrome 3 (OMIM:615279); cardiofaciocutaneous syndrome 1 (OMIM:115150, 3/17); Cardiofaciocutaneous syndrome (ORPHA:1340, very frequent); 1 more
- CEP290: Meckel syndrome 4 (OMIM:611134)
- FRMD5: neurodevelopmental disorder with eye movement abnormalities and ataxia (OMIM:620094, 1/8)
- DPH5: neurodevelopmental disorder with short stature, prominent forehead, and feeding difficulties (OMIM:620070, 1/5)
- DAW1: ciliary dyskinesia, primary, 52 (OMIM:620570, 1/1)
- RAI1: PMP22-RAI1 contiguous gene duplication syndrome (ORPHA:477817, occasional); Potocki-Lupski syndrome (OMIM:610883)
- MPDZ: hydrocephalus, nonsyndromic, autosomal recessive 2 (OMIM:615219, 1/4)
- B3GALT6 (beta-1,3-galactosyltransferase 6): spondyloepimetaphyseal dysplasia with joint laxity, type 1, with or without fractures (OMIM:271640, 5/5)
- FANCL (FA complementation group L): Fanconi anemia (ORPHA:84, occasional)
- SETBP1 (SET binding protein 1): Schinzel-Giedion midface retraction syndrome (OMIM:269150)
- RPS24: Diamond-Blackfan anemia (ORPHA:124, occasional)
- CREBBP: Rubinstein-Taybi syndrome due to 16p13.3 microdeletion (ORPHA:353281, occasional); Rubinstein-Taybi syndrome due to CREBBP mutations (OMIM:180849); Rubinstein-Taybi syndrome due to CREBBP mutations (ORPHA:353277, occasional)
- RPS19 (ribosomal protein S19): Diamond-Blackfan anemia (ORPHA:124, occasional); Diamond-Blackfan anemia 1 (OMIM:105650, 2/55)

Identifier: HP:0001631
Synonyms: An opening in the wall separating the top two chambers of the heart; ASD; Atria septal defect; Atrial septum defect; Atrioseptal defect; Defect in the atrial septum
Parent terms: is a Abnormal cardiac atrium morphology; is a Abnormal atrial septum morphology
Child terms with annotated genes: Secundum atrial septal defect (51); Primum atrial septal defect (4); Sinus venosus atrial septal defect (3); Coronary sinus atrial septal defect (1)
